Structure: ABalapappaap
Species: Caenorhabditis elegans
Database: WormBase anatomy annotations
Description: embryonic cell
Identifier: WBbt:0006372
Parent terms: is a apoptotic cell; is a embryonic cell

Genes expressed here (3):
- elt-6 (Transcription factor elt-6): WBPaper00004833
- egl-18 (Putative transcription factor egl-18): WBPaper00004833
- hcp-3 (Histone H3-like centromeric protein hcp-3): uncertain, WBPaper00005281
